GO term: EARP complex
Species: Canis lupus familiaris
Database: Gene Ontology annotations
Description: A quatrefoil tethering complex required for endocytic recycling.
Identifier: GO:1990745
Parent terms: is a protein-containing complex; part of recycling endosome
Aspect: cellular component
Evidence codes: IBA biological aspect of ancestor; IEA electronic annotation; ISS sequence or structural similarity

Genes annotated directly (5):
- EIPR1 (EARP complex and GARP complex interacting protein 1): colocalizes with, IEA
- VPS50 (VPS50 subunit of EARP/GARPII complex): part of, IEA; IBA
- VPS51 (VPS51 subunit of GARP complex): part of, IBA; IEA
- VPS52 (VPS52 subunit of GARP complex): part of, ISS
- VPS53 (VPS53 subunit of GARP complex): part of, IEA
